Organism: Mus musculus
Source: DoRothEA, low-confidence levels D and E
Confidence scale: A (highest, curated) to E (lowest, predicted from motifs or co-expression)

Confidence E, negative mode of regulation (344):
Rgs19 Arhgap9 Rnf113a2 Lpar2 Csf1r Tnni2 Itgal Pld4 Susd3 Il2rg Slc25a45 Rab26 Rasl10a Gfi1 Card9 Gngt2 Gpsm3 Cd300lf Rhoh Tbxas1 Slc33a2 Klhl6 Coro1a Selplg Abi3
Snx20 Csk Tacc3 Pold4 Crtam Tspan32 Angptl6 Rnf166 Nlrc3 Fcgr3 Ikzf1 Lpar5 Bin2 Rasgrp2 Siglecf Lck Cd53 Myo1f Evi2a Vav1 Sowahd Gpt Blk Ghdc Rogdi
Cd48 Ap1s1 Il10ra Arhgap4 Itgam Ppm1m Gzmm Dock8 Sirpa Cklf Evi2 Cracr2b Gapt Dthd1 Ikzf3 Cxcr3 Skap1 Il12rb1 Card11 Itpripl1 Fcgr2b Ppp1r9b Vsir Zbp1 Rasgrp4
Cd27 Unc13d Baiap3 Spock2 Frat1 Tagap Tagap1 Tyk2 Tbc1d10c Cd5 Sstr3 Cpvl Fcgrt H2-DMb2 Aoah Fam110a Acap1 Patl2 Cd300ld4 Dok2 Smap2 Pik3cd AI467606 Sigirr Cd33
Rgs18 Sipa1 Slamf7 Rnase6 Evi2b Lax1 Cd2 Trpv2 Tradd Gpa33 Arhgap22 Arhgdib Grip2 Tas1r3 Mfng Zfp831 Rgs14 Mad2l1bp Slc67a1 Ubash3a Ccdc88b Dpep2 Paqr4 Agap2 Nup210
Irf5 Dpep3 Ly9 Siglece Cd300a Spn Pou2af1 Fut7 Zc3h12d Ebi3 Tnk2 Itgad Mpnd Trem2 Hcst Fgd3 Arap1 S1pr4 Bmf Mzb1 Pik3r6 Cd4 Sh3bp1 Ncf4 Ly86
Adcy7 Zfyve28 Il27ra P2rx5 Cd52 Cd300ld5 Pld3 Il16 Ankrd13d Rgs10 Ms4a4a Abca7 Evl Trp53i13 Traf3ip3 Fam78a Btk Sirpb1c Lst1 Cd8a Slamf6 Cd3e Gpr55 Rasal3 Lingo3
Cdk7 Plcg2 Pdgfb Mknk1 Tespa1 Spns3 Rac2 Pik3r5 Gramd1b Slc15a2 Tmc6 Ptpn7 Lfng Fmnl1 Irf8 Ptpn18 Iffo1 Ppm1n Rassf4 Ccl5 Cd8b1 H2-DMb1 Arhgef1 Rnaset2a Dnajc4
Tbx21 Slamf8 Ltb Niban3 Chst12 Cd84 Septin1 Cass4 Dok1 Akna Sash3 Sytl1 Tent5c M1ap Sp100 Lrrk1 Eno3 Rnaset2b Csf2ra Parvg Itgb7 Dock2 Sit1 Ms4a14 Siglech
Ccr5 Limd2 Cyth4 Uap1l1 Nrros Dennd1c Proca1 Tecpr1 Nuf2 Ptpn6 Bcat2 Scml4 Pycard Ncf1 Matk Arhgap30 Scimp Lat2 Fermt3 Cd6 Rcsd1 Plcb2 Arrb2 Asgr1 Erp27
Cd3g Sirpb1b Gzmk Wdfy4 Slc6a12 Cd300ld Hsh2d Aifm3 Flt3 Samd10 Kcnn4 Trpm2 Zfp296 Was Dok3 Fbxo41 Grk2 Ciita Rnf113a1 Ccr2 Prss21 Ttc16 Abhd15 Lyl1 Cd180
Cd300ld3 Mei1 Sema4d Cd1d2 Cd96 Acrbp Rab37 Rinl Siglecg Fcho1 Fgd2 Cxcr4 Efhd2 Tmc8 Zap70 Xkr8 Cd3d Arhgap45 Blnk Pram1 Cd300ld2 Gstk1 Hvcn1 Mast3 Nfam1
Tcirg1 Il18 Cnpy3 Map4k1 Lat Amdhd2 Tmem229b Inpp5d Galns Gmip Kcnq1 Twf2 Cyba Sirpb1a Reep4 Psd4 Pstpip1 Peg12 Oprl1 Carmil2 Cd244a Rgs1 Lrfn1 Cd37 Cd1d1
Tlr7 Haghl Fcrl5 Dnajc5b Calhm6 Pald1 AB124611 Runx3 Ptk2b Mical1 Arsa Tgfb1 Grap2 Emc10 Ascl2 Pnoc Adgrg5 Def6 Adam8

Transcription factor: Snai3 (snail family zinc finger 3)
